Organism: Mus musculus
Source: Mouse Genome Informatics, Mammalian Phenotype annotations of single-gene genotypes

Genes whose perturbation gives this phenotype (2):
- Adgrg6 (adhesion G protein-coupled receptor G6): Adgrg6<em2Jlp>/Adgrg6<em2Jlp> PMID:34767447
- Sp3 (trans-acting transcription factor 3): Sp3<tm1Sus>/Sp3<tm1Sus> PMID:17584888

Further genes annotated to more specific terms (9):
Slc38a4, Phlda2, Esx1, Akt1, Csf2, Prl7d1, Ptp4a2, Alkbh1, Dlk1

Phenotype: abnormal trophoblast glycogen cell morphology
any structural anomaly of a glycogen-accumulating trophoblast cell that arises in the junctional zone of the placenta
Identifier: MP:0008958
Synonyms: abnormal GC morphology; abnormal glycogen cell morphology
Parent terms: is a abnormal spongiotrophoblast layer morphology
Child terms with annotated genes: increased trophoblast glycogen cell number (3); decreased trophoblast glycogen cell number (6)
